intercellular transport
Schizosaccharomyces pombe, Gene Ontology annotations

The movement of substances between cells.

Identifier: GO:0010496
Parent terms: is a transport
Aspect: biological process
Evidence codes: IEA electronic annotation

Genes annotated directly: involved in, IEA (10):
abc2, abc3, apl4, hmt1, hse1, lsb5, nup120, sst4, vas2, vps32
